CIRBP
Homo sapiens, Harmonizome dataset Pathway Commons Protein-Protein Interactions

cold inducible RNA binding protein.  (NCBI Entrez Gene Database, 1153)

Link: http://www.ncbi.nlm.nih.gov/gene/1153
Set type: interacting protein
Association: protein-protein associations from low-throughput or high-throughput protein-protein interaction data
Measurement: association by data aggregation

Genes (1406):
CDC42 EXOSC2 NUFIP2 IPO5 ACP1 GCN1 PSPH SQSTM1 LSM1 VDAC1 ISG20L2 WDR36 KHSRP PCM1 PRPF3 CBL ALDOC DDX21 MRTO4 HARS1 PIN1 HSPE1 NBR1 TMEM109 HSPA1B
RPL4 NME1 DDX18 ACO2 FMR1 HADHB DGAT2L7P THRAP3 PFKL HSD17B8 LETM2 LSM12 PSMC6 CMYA5 MCM3 AMPD1 MRPS18C ABCF1 NDUFA2 MACF1 KRT3 HPSE MDN1 RAB39A MYL6
RPN1 BUD23 CSNK2B IST1 KHDRBS1 SRSF1 NEDD8 HSD17B4 DDRGK1 ARCN1 GTF2B NELFA MRPS7 RPS29 LYPLA1 MRPS27 PFN2 ALDH9A1 TFB2M FEN1 ZNF326 CLPB DR1 ACTR3 EEF1A1
TRMT2A NAP1L1 USP7 CYP4Z2P IFI16 BMI1 ZNF787 SRSF9 EIF3L TSLIG3B TRMT61A RPS10 HSP90B1 NQO1 CPSF7 APTX KRT82 HMGB1 RPTN MOV10 MAZ FARP1 SF3B5 IARS1 EXOSC5
RPL37 MAPK1 LRRC59 EZR AKR7A2 DCD SNRPB2 PRDX3 CUL5 NONO YAE1 KRT13 ANXA7 PSMD13 PTPN23 DPY30 PRRC2C RPLP0 SAR1B GNL3 GALK1 DDX23 GDF15 CUL1 DUT
NACA IPO7 AGO2 LARP1 RPL36A IMP3 DDX56 RNMT ZC3H11A AGO1 LSM6 CMAS RBM19 TIAL1 SATB1 POP5 S100A11 STAU1 CENPV PRMT1 DAZAP1 CDH1 MYO18A SNRPD1 INTS3
PARP1 MRPS16 PRDX1 ATG4B KRT19 CHERP NOC3L POLR3F SRSF7 TUBB6 TCERG1 H4C6 GABARAP AIMP2 NELFCD SNRPD2 RAB33B DDB2 PUM3 RBBP6 DLST AP2S1 ZCCHC3 SUPT5H TSLIG3C
EBNA1BP2 PGK1 SEC31A POLR3E DUS3L SNX3 RBM17 H1-3 ACTN1 F7 ALDH3A2 DDOST STRAP IL7R PRRC2A MYBBP1A CDKN2AIP C19orf53 RACK1 PLS3 KRT6C NUP214 CAD KPNB1 HNRNPA1
FNIP1 POLD1 SND1 H1-5 CHTF18 HMGA2 ATP5PO VCAM1 CCT7 PSMD11 IGF2BP2 MRPL41 PDIA6 COL17A1 SNRPA1 SMCHD1 CDC5L TSLIG2 CCT3 VARS2 ARF5 NIPSNAP1 SSR4 MARS1 MYH9
GSTK1 RPS17 EIF3G PRMT5 LDHB PRPF19 G3BP1 NXF1 SRP14 ACTC1 MRPL40 KRT6B CSE1L INPPL1 DOK1 TUFM CKAP4 ANP32B MOGS NSUN4 KRT17 ALDH2 HP1BP3 ARRB1 MARK2
ABCE1 ASPH H1-2 PHB2 NUCLEOLIN KCNAB2 KRT1 NUDT1 HNRNPH1 PPA1 CLIC1 MGME1 HNRNPLL NUP188 TARS2 FARSB U2AF1 DNMT1 MTHFD1L DHRS2 ITGA5 KIF2C NRF1 NARS1 RPS3A
PI4KA PSMB5 METTL1 LSM3 FSCN1 PCBP1 RPS4X SNRPG ME2 GTF3C2 EPB41L5 GMPS ACTR2 CHLSN DDX42 MTDH H1-10 HSPA4 ZCCHC8 YWHAZ METTL17 GYG1 CUL3 ZC3H15 CCT4
DDX3Y CWF19L1 GABARAPL1 ATP5F1B TTLL12 POLR3A MRPS9 ANXA2 PRPF4 PIP4K2A TP53 KIF2A LYAR NIF3L1 MARCKS LIG3 CLTA RPL6 GRB7 KYAT3 TOP1 RALY G3BP2 RPL35 MSH6
HSPD1 GSTP1 EPRS1 RPS16 YARS1 FIP1L1 TRIM21 XRN2 CACYBP EDC4 SOX15 SRSF5 UCK2 RPL5 ATP5F1D MAP4K4 ALKBH5 IGHG1 RBM22 LRRC47 DLAT EFTUD2 TPR MRPS18B CAPZA1
RAB10 MRPS35 S100A16 UHRF1 BMS1 PPP2R2B ATP5PB IGKV1-5 RPUSD3 TJP2 NOC2L PLRG1 SFN PIK3R2 CUL2 VTA1 ALDOA CPSF1 CALR HEATR1 MED1 MRPL43 CRKL BYSL DNAJC10
PCMT1 CRYZ HNRNPR PRKCI LSM2 ASF1A DHX30 AP2B1 NOB1 TF BARD1 HSP90AA1 EXOSC7 LGALS1 RPL31 GFAP SNU13 CNP LSM14A NELFB CANX ENO1 ISY1 RCC1 EEF1A2
MRPS23 SCAF11 ACOX1 COASY DBN1 FUBP1 HBG1 EEF1D HADHA SNRPE DBR1 POLRMT DDX3X MAGT1 PYCR3 HBA2 PHGDH CTSH CHD3 KRT75 EIF2S2 PEG3 MCM7 S100A8 H2AC4
RPS28 LARP4B MTHFD1 RBBP4 PNP DECR1 HNRNPC RPS19 MRPS2 RARS1 DHX15 DDX47 NEK9 ACLY MBNL1 SNRPF RBM14 TTC9C H2BC1 ALKBH2 EIF5B CGGBP1 NAA15 CAVIN1 ATP5ME
FGFBP1 ATXN2L TIMM13 EML4 POLR1A EIF5A2 EIF4A1 OGDH MGMT RAB15 KEAP1 H3-3A TSR1 DKC1 UTP18 PECR RPL21 CELF2 TBC1D2B CMSS1 EIF3A PTGES3 TNPO1 PDCD6IP TARDBP
TSLIG3A HNRNPA3 MACROH2A1 DHCR24 PICALM POLD2 CCT2 CRCP MDH2 KBTBD6 RBMXL2 LONP1 MRPL11 NSUN2 GANAB RTCA RPS11 RFC4 SPATS2L XPO5 VAPA RAMAC ASCC3 POP4 TFPI
TPM4 RBM4 HSPB1 DLD CCDC88C NAT10 SRPRB PSMA4 NOP14 PATZ1 PSMB2 SART3 COPA FAM91A1 FLOT1 DHX37 SDHA RAC1 APOE SART1 MRPL19 CCT8 SUPT4H1 TOE1 COLGALT1
SSB PKP3 SCAF4 AKAP8 EMG1 NSRP1 GP1BB CSTF3 COA5 POLR2D UBL5 KRT10 YTHDC2 BPIFC PDCD6 RPP30 ELAVL1 ERI1 AARD DDB1 RBMS1 SSBP1 SUB1 FCF1 PARN
HNRNPDL FUS CHMP4B KRT6A ITSN2 AUH PCBP2 CTPS1 TUBB VDAC2 HSPA7 NCOA7 PLCD3 EXOSC1 GRSF1 TTN UTP3 PTRH2 RCBTB1 EWSR1 GPC6 PLOD3 EIF3C ERLIN1 PRPF6
VCP ILF2 ESRP2 DHX16 LLGL2 EIF3D GSN RECQL EIF2S3 RPS9 ACTB CPSF6 SERPINB2 NIPSNAP2 CHMP2A TMEM160 EEF1E1 FLCN RBM34 AP2M1 NUDT16 EPDR1 ALDH18A1 HBE1 RSL1D1
PSME3 EEF2 DIAPH1 RPL11 LUC7L RPA2 ACADM PBXIP1 C18orf32 PNN HIP1R CTSG EIF2AK2 PPP1R10 RPS21 MRPS31 DDX1 SARS1 ABT1 TRIM56 PABPN1 HK2 KIDINS220 SNRPD3 HSD17B10
U2SURP DDX54 SYNCRIP WDR77 KRT16 GOLGA7 SHMT2 CBX3 EIF4G1 ARHGEF2 MATR3 EPB41L2 ARID3A FLNA NUDC DHX8 DSG1 SF3B1 UBR4 PTBP3 ZC3H14 RPL26 CYCS PAICS ESYT2
SREK1 SRM YBX3 MRPS15 HNRNPF EXOSC9 KIFC1 SYMPK DNAJC13 PRKDC VPS35 DCXR CDK4 PNPLA6 MPO LGALS3BP FOXK1 FOXK2 RPL13 TRMT61B SRSF2 CPT1A USP39 LYPLA2 RTN4
CHCHD3 SDHB DDX55 LMNA VARS1 NME4 RPSA PSMA1 GPATCH4 PSMD3 ZC3H4 CAMSAP3 FKBP4 HS2ST1 MRPL9 GNB1L NSMAF LYZ PSMA6 SUPT16H RPL27 RPL10A RPS15 MPG CALML5
NUP93 EPB41 MACROD1 TXN SF3B2 PTPN11 EIF4B PRPH CARM1 ARL2 NUP155 RO60 SRI SDAD1 CCDC124 PSMD9 PNKP AFDN CHD4 BOLA2 RRS1 UBA52 ZRANB2 TAF15 SERBP1
H1-4 PFDN2 SF3A2 CLTCL1 TIMM50 SCRIB SRSF3 POLR2H DNM2 API5 LXN PRKN FLNC RRP12 MRPL12 CWF19L2 YBX1 GTF2E1 SF3A1 HNF4A S100A7 SLTM DRG1 UTP14A EPS15L1
KLF16 CSTF2 FUBP3 MCM5 SLC2A1 SMURF2 SRPRA AP2A1 IMMT MAP4 RAB35 KPNA2 RCN2 TMED10 IGHM PRDX2 LIN7C RPS14 KRT2 CAVIN3 QKI DIS3L2 RDX NELFE CAMK2G
MICU2 FN1 EIF3K PRNP PHF3 CORO1C HNRNPL SMARCA4 SLC25A5 HNRNPD RPL22 PSMB1 AHNAK PRKAR2A ACOT9 ZC3HAV1 ATP5MG RPS3 SPTAN1 ZC2HC1A CCDC59 PDCD10 PPP2R1A PRPF38B VIM
STON2 RPL26L1 RPS18 DDX17 PRP4K UBE2M SMU1 APEX1 FASTKD2 RBM39 ARF1 DDX27 PGAM5 PSIP1 NCAPD3 USP10 NDUFS3 QARS CAPRIN1 ERH CHCHD1 POF1B GNAI3 WDR11 MRPS17
EHHADH MRPL18 NAA38 HACD3 TJP1 CSTF1 FXR1 FERMT3 POLR1C RUVBL2 ADD3 PPP1CB SF3A3 SERPINB13 C1QBP ATAD3A TUBB1 CSTB TDRD5 RPL17 CAPZB SPTBN1 STRBP RPA1 SLC25A3
POLR2E MICU1 BCAS2 RPL10L PSMD2 SRP9 IQGAP1 ATP5PD RPL7A MRPS26 APOBEC3B RPS26 PWP1 PSMC3 MDM2 PUS7L SEC24B RPS4Y1 HDLBP SEC23A NOP9 NOLC1 POLR3B MRPL16 GTPBP10
ANKHD1 EPPK1 CRYBG1 TDP1 RAP1B H1-1 AZU1 DNAH1 SRRT TIA1 HNRNPK RBM26 SERPINB4 H1-0 PATL1 PGD SYNE1 FASN VAMP8 POLR3H RFC2 NME2 LSM14B H2BC13 EIF4H
TRA2B DDX5 ATG3 GTF2F1 ESF1 RBM27 EXOSC10 PUS1 SSRP1 ADAMTSL4 CAPN1 ALB PNO1 TRIM29 RPL23A EMD PYCR1 RAVER1 CELF1 RPS13 LSG1 MORF4L2 BUB3 MRM1 MRPL48
APOBEC3C HSP90AA2P PPIG BCKDHA PCBD1 EPN1 MIF SEC24A DHX38 RPS24 RPL30 ACSM3 CCDC86 HNRNPAB SNRPB NOC4L HNRNPU TUBB4B AK2 CAPNS1 MTREX LARP1B SMARCAL1 PPP1CC POLR2B
POLR2C MRPS34 HIP1 RPL18 SGPL1 RPL19 LIN28B TNRC6B HSPA6 TRIM25 DTYMK DHX9 RPUSD2 LMNB1 FHOD1 TBC1D15 ATXN1 RPLP1 EXOSC6 ACTN4 FBL EIF2S1 IGHG2 HSPA9 KRT8
CFL1 PSMC5 COPS5 EPS15 CTNND1 RPS6 DARS1 RBM42 POP1 NUP88 DDX46 EIF3M ATP5F1A HEXIM1 TRA2A BANF1 RAN NUDT21 TYMS GRWD1 PRPF31 SCAP HBZ HNRNPA0 LGMN
PDHA1 MPHOSPH10 APP CLTC POLD3 CTSD HSP90AB1 CCT6A TOMM34 MRPS12 PTCD1 BRIX1 ANK2 PARP2 ELF1 CAND1 A1CF PUF60 ATP5F1C GPKOW RPL36 CTSA YTHDF2 RAB7A PPIH
FAM120A MSH3 EIF3H RCC2 ATIC ANKRD17 TAGLN2 ATF2 TPM3 PAXIP1 NOP56 CPSF2 CDK1 SRF HEXIM2 SERPINB3 CPSF3 EEF1G COXFA4 HNRNPM UFL1 METTL16 EIF5A EIF4G2 LARP4
PUS7 CDK2AP1 MCM2 MRPL15 RPS27 MRPS28 ANXA1 KCNAB1 RPS25 SNRNP70 RNASE3 NTPCR RBM3 TECR ZFR LDHA TGM1 SMURF1 ILF3 GABARAPL2 YES1 KRT9 PPIL1 PLEC PSMA7
RPL13A RBM15 ZFP91 HBG2 POLR3C RAC2 FTSJ3 GNL2 BCLAF1 RPS2 HNRNPUL1 ASCC2 MSH2 RPS5 PFKP RBMX NEDD4 YWHAE LUC7L2 DDX39B SLC27A2 ATG7 VASP NDUFS1 POLR2A
MAPRE1 DNAJC9 RPLP2 MRPL22 SF3B3 HABP4 PRPF39 GEMIN5 POLDIP3 CTCF THUMPD1 NOP16 SRSF6 CNOT1 PHF5A RPA3 PSPC1 FLG2 GTF2I PHB1 NOP53 DNAJC7 TPI1 FYTTD1 PKP1
SEPTIN9 EIF4A3 JUP GEMIN2 YWHAQ NUP210 RPS19BP1 IMPDH2 RANBP6 PABPC1 DECR2 TCP1 ESYT1 PRDX6 RARS2 RTCB CCAR1 ALYREF SRSF4 ESD RBM28 SLC1A3 BUD31 PTCD3 WDR6
AIFM1 DIS3 TFG PLK1 POLR1G DDX28 KRT24 CAT TMEM214 GTF3C1 HNRNPA2B1 RFC5 DSC2 DNAJB1 NARS2 YTHDF1 TRIM28 THBS1 BAG5 CALD1 ASF1B ANKRD30B SYCP2 ANXA4 UBC
EIF3I SEC31B SLX9 S100A10 SF1 FAR1 POLR2I HSPA1L PPIA AKAP1 SEC24C IK EIF3B ARPC3 LAD1 PSMD12 PPT1 TOX4 S100A9 RPS4Y2 HSPA5 RAB1A NOA1 CCT5 PES1
GTF3C5 NPM1 SF3B4 PAFAH1B3 AGBL1 STAT5B IGF2BP1 DRAP1 PFN1 TFAM UBE2NL TSN RNF2 NMT1 POLG BLVRB RPL3 POLR3D XRCC5 PUM1 PAIP1 RBM12 ECH1 KRT5 SMARCA5
RPL18A HKDC1 RPL24 ENO2 XRCC6 SLC3A2 RPL12 CD2AP CSNK2A1 SNRPC FLNB PPID RNASEH1 HSDL2 MTFMT GYS1 CBR3 EXOSC4 SLIRP HARS2 SAMHD1 RPL27A AGL LAMA5 LRPPRC
H3-4 CSDE1 STMN1 TEX10 MNDA WDR45B EIF4E RPL8 TOP2A YTHDF3 CNOT3 RPL32 RFC1 TARS1 PEG10 GART STBD1 RTRAF CKAP5 RPL23 HNRNPH3 CYP2C8 RASAL3 RPS12 GUF1
HMGA1 PRPF8 MARK3 SYK LUC7L3 SEPTIN7 RBM10 KRT77 RPL14 PCBP3 ACTA2 SRSF11 APRT RPL10 PPP2CA GLUD1 TRMT6 TOP3A XPA RPS20 POLG2 SNRNP200 RFC3 RUVBL1 HSPH1
TENM3 KRT4 KRT76 HMGB2 HSPA8 RPS23 KRT14 TRMT112 AARS1 AQR RPS8 KCTD12 PABPC4 DYNC1H1 IGF2R GLRX3 CNBP RPL15 HSCB ZYX DSP EPB41L1 WBP2 PDIA3 NOM1
LSM7 QPCT MRPS14 DDX50 RPS7 VCL HMGB3 PRDX4 LSM4 EIF3F THAP11 NAPA VTN PLOD1 TRAP1 SMARCC1 RPP38 HNRNPUL2 PMVK GTPBP1 XRCC1 CFAP410 ACAT1 IGF2BP3 STOM
PIP HPRT1 DAP3 AHCY SUPV3L1 SDCBP RANBP1 XAB2 LGALS7B UPF1 TUBA1C RXRB UTP23 GTPBP4 UBAP2L THYN1 EEF1B2 GRB2 H2BC21 RPS15A PPP1CA TUBA4A TMPO ETF1 GTF3C4
PGAM2 POLB SNRPA MSI2 U2AF2 ACTBL2 MEMO1 P4HB DDX6 PTRH1 EIF3E RPL7 CSNK1A1 NOL7 HNRNPH2 RAP2B KARS1 NUSAP1 XPO1 YWHAB RPL38 PKM STIP1 PTBP1 MCM4
AIMP1 MAP1S ARID3B GAPDH LARS1 SFPQ
